Organism: Homo sapiens
Source: Enrichr library Rummagene signatures
Set type: gene sets mined from supplementary tables of open-access papers
Resource: https://rummagene.com/

Labelled down (53):
PTK2B, SRCAP, JOSD1, ZSCAN5C, NADK, ZBTB16, MCM7, RPIA, DENND2B, ZFHX3, UTP14C, TMEM129, STIM1, TRIB2, TRIM8, OTUD7B, TFE3, NOL6, POLR2A, U2AF2, SPAG9, OSBPL7, POLR2H, TP53INP1, RPS6KA4,
SLC2A8, VHL, NACC1, UBXN8, STOX1, TICAM1, RPL39, STX5, NCAPD2, RPUSD1, UTP14A, ZSCAN5DP, SLC35D2, ZSCAN5B, PRKDC, PHRF1, ZSCAN5A, SYVN1, PPRC1, MKNK2, ORC1, TAF1C, TTC23, SPTY2D1, RNPEPL1,
PTDSS2, ZNF326, TMEM220

Set: PMC6547541-13059 2019 1713 MOESM2 ESM.xlsx-Clo DN-Unnamed 41
Study: PMC6547541
